# MP:0006055 abnormal vascular endothelial cell morphology

Organism: Mus musculus
Source: Enrichr library MGI Mammalian Phenotype 2017
Set type: genes associated with a phenotype

Genes (41):
- Arhgef26 (Rho guanine nucleotide exchange factor 26)
- Shc1 (src homology 2 domain-containing transforming protein C1)
- Klf2 (Kruppel-like transcription factor 2 (lung))
- Mir126a (microRNA 126a)
- Ppara (peroxisome proliferator activated receptor alpha)
- Ngf (nerve growth factor)
- Pdgfrb (platelet derived growth factor receptor, beta polypeptide)
- Cd40lg (CD40 ligand)
- Mgat1 (mannoside acetylglucosaminyltransferase 1)
- Plvap (plasmalemma vesicle associated protein)
- Angpt1 (angiopoietin 1)
- Adm (adrenomedullin)
- Flt1 (FMS-like tyrosine kinase 1)
- Mapk7 (mitogen-activated protein kinase 7)
- Isl1 (ISL1 transcription factor, LIM/homeodomain)
- Selp (selectin, platelet)
- Cav1 (caveolin 1, caveolae protein)
- Braf (B-Raf proto-oncogene, serine/threonine kinase)
- Vezf1 (vascular endothelial zinc finger 1)
- Ptprj (protein tyrosine phosphatase receptor type J)
- Elk3 (ETS transcription factor ELK3)
- Cdh5 (cadherin 5)
- Psap (prosaposin)
- Rasip1 (Ras interacting protein 1)
- Mdk (midkine)
- Col15a1 (collagen, type XV, alpha 1)
- Cavin2 (caveolae associated 2)
- Smad5 (SMAD family member 5)
- S1pr1 (sphingosine-1-phosphate receptor 1)
- Tek (TEK receptor tyrosine kinase)
- Cavin1 (caveolae associated 1)
- Plod3 (procollagen-lysine, 2-oxoglutarate 5-dioxygenase 3)
- Reck (reversion-inducing-cysteine-rich protein with kazal motifs)
- Adam19 (ADAM metallopeptidase domain 19)
- Hdac7 (histone deacetylase 7)
- C1galt1 (core 1 synthase, glycoprotein-N-acetylgalactosamine 3-beta-galactosyltransferase, 1)
- Cd44 (CD44 antigen)
- Pdgfb (platelet derived growth factor subunit B)
- Clic4 (chloride intracellular channel 4)
- Piezo1 (piezo-type mechanosensitive ion channel component 1)
- Tie1 (tyrosine kinase with immunoglobulin-like and EGF-like domains 1)
